Compound: NCGC00183876-01
Species: Homo sapiens
Database: DSigDB
Evidence: PubChem bioassay activity

Targets (2):
- NFE2L2 (NFE2 like bZIP transcription factor 2): Potency 11.8823 uM
- TDP1 (tyrosyl-DNA phosphodiesterase 1): Potency 8.4144 uM; Potency 10.5931 uM
